Organism: Homo sapiens
Source: Human Reference Atlas ASCT+B tables
Organ: allen brain
References: Bakken, Trygve E et al. 2021. “Comparative Cellular Analysis of Motor Cortex in Human, Marmoset and Mouse.” Nature 598 (7879): 111–19. https://doi.org/10.1038/s41586-021-03465-8.; https://doi.org/10.1038/s41586-021-03465-8

Gene markers (4):
LOC105373893, LOC105378031, LTBP1, TSHZ2

Cell type: Exc L5-6 THEMIS TNFAIP6, allen brain
Located in: Primary motor cortex
